Drospirenone
Homo sapiens, DSigDB

Evidence: PubChem bioassay activity

Targets (3):
- TDP1 (tyrosyl-DNA phosphodiesterase 1): Potency 7.4993 uM; Potency 8.4144 uM
- AR (androgen receptor): Ratio Potency (uM) 0.0301065 uM; AR Potency (uM) 3.22305 uM; Potency 4.2163 uM; Ratio Potency (uM) 26.8325 uM
- NR3C1 (nuclear receptor subfamily 3 group C member 1)
